Organism: Danio rerio
Source: Gene Ontology annotations
Aspect: biological process
Evidence codes: IMP mutant phenotype

Genes annotated directly (1):
- cad (carbamoyl-phosphate synthetase 2, aspartate transcarbamylase, and dihydroorotase): acts upstream of or within, IMP PMID:24280100

GO term: vagus nerve morphogenesis
The process in which the anatomical structure of the vagus nerve is generated and organized. This nerve is primarily sensory but also has visceromotor components. It originates in the brain stem and controls many autonomic functions of the heart, lungs, stomach, pharynx, larynx, trachea, esophagus and other gastrointestinal tract components. It controls some motor functions such as speech. The sensory branches mediate sensation from the pharynx, larynx, thorax and abdomen; it also innervates taste buds in the epiglottis.
Identifier: GO:0021644
Parent terms: is a cranial nerve morphogenesis; part of vagus nerve development
